# ZNF426

Organism: Homo sapiens
Source: miEAA, NPInter mature

microRNAs (5):
hsa-miR-181a-3p hsa-miR-181b-5p hsa-miR-181c-3p hsa-miR-181d-5p hsa-miR-4262
